# LGR4

Organism: Homo sapiens
Source: miEAA, miRTarBase mature

microRNAs (7):
hsa-miR-4786-3p, hsa-miR-218-5p, hsa-miR-449b-3p, hsa-let-7b-5p, hsa-miR-98-5p, hsa-miR-196a-5p, hsa-miR-132-3p
